Organism: Canis lupus familiaris
Source: Gene Ontology annotations
Aspect: biological process
Evidence codes: IEA electronic annotation

Genes annotated directly (1):
- ZCWPW1 (zinc finger CW-type and PWWP domain containing 1): involved in, IEA

Further genes annotated to more specific terms (37):
TNFSF13, PAXIP1, HMCES, WRAP53, MRGBP, ING3, VPS72, PRMT1, MSH2, ERCC2, IL4, TFRC, OOEP, MBTD1, RUVBL2, FANCB, MAD2L2, EP400, KMT5C, ZNF467, SHLD1, BRD8, EPC2, SKP2, ATM,
HDGFL2, DMAP1, PELI1, TP53BP1, RIF1, LOC100686099, CREBBP, TGFB1, RUVBL1, PARP1, MORF4L2, MLH1

GO term: positive regulation of DNA recombination
Any process that activates or increases the frequency, rate or extent of DNA recombination.
Identifier: GO:0045911
Synonyms: up regulation of DNA recombination; up-regulation of DNA recombination; upregulation of DNA recombination
Parent terms: is a regulation of DNA recombination; is a positive regulation of DNA metabolic process
Regulates: positively regulates DNA recombination
Child terms with annotated genes: positive regulation of reciprocal meiotic recombination (2); positive regulation of isotype switching (13); positive regulation of mitotic recombination (1); positive regulation of double-strand break repair via homologous recombination (21)
